Organism: Homo sapiens
Source: GenCC gene-disease validity submissions

Genes (1):
- FBLN1 (fibulin 1): supportive (autosomal recessive, Orphanet) PMID:24084572

Disease: FBLN1-related developmental delay-central nervous system anomaly-syndactyly syndrome
Identifier: MONDO:0018443
